GO term: histone H3K79 trimethyltransferase activity
Species: Danio rerio
Database: Gene Ontology annotations
Description: Catalysis of the reaction: L-lysyl79-[histone H3] + 3 S-adenosyl-L-methionine = 3 H+ + N6,N6,N6-trimethyl-L-lysyl79-[histone H3] + 3 S-adenosyl-L-homocysteine. This reaction is the successive addition of up to three methyl group to the lysine residue at position 79 of the histone H3 protein, producing H3K79me3.
Identifier: GO:0140956
Synonyms: histone H3K79 trimethylase activity; histone lysine N-trimethyltransferase activity (H3-K79 specific); histone trimethylase activity (H3-K79 specific); histone trimethyltransferase activity (H3-K79 specific); histone-H3K79 trimethyltransferase activity
Parent terms: is a histone H3K79 methyltransferase activity
Aspect: molecular function
Evidence codes: IEA electronic annotation

Genes annotated directly (1):
- dot1l (DOT1 like histone lysine methyltransferase): enables, IEA
